GO term: nucleolar peripheral inclusion body
Species: Aspergillus nidulans FGSC A4
Database: Gene Ontology annotations
Description: Inclusion bodies located at the nucleolar periphery where several nuclear factors are reversibly aggregated and sequestered during acute heat stress or starvation.
Identifier: GO:0140602
Synonyms: nucleolar rings; NuRs
Parent terms: is a nuclear inclusion body
Aspect: cellular component
Evidence codes: IEA electronic annotation

Genes annotated directly: is active in, IEA (6):
cef1 ANIA_02731 ANIA_05815 ANIA_01340 cdcA ANIA_03451
